Von Willebrand disease type 2M
Homo sapiens, Orphanet rare diseases and associated genes

A subtype of type 2 von Willebrand disease characterized by a bleeding disorder associated with decreased affinity of the Willebrand factor (VWF) for platelets or collagen in the absence of any deficiency of high molecular weight VWF multimers. The disease manifests as mucocutaneous bleeding (menorrhagia, epistaxis, gastrointestinal hemorrhage, etc.).

Identifier: ORPHA:166090
Parent terms: is a Von Willebrand disease type 2

Associated genes (1):
- VWF (von Willebrand factor): disease-causing germline mutation(s), PMID:20301765
